Relations of Homo sapiens ALG6 in curated interaction databases, through Pathway Commons

ALG6 interacts with ACBD3 (IntAct) [PMID 23572552]; ADGRE5 (IntAct/BioGRID) [PMID 28514442, 33961781]; ALG8 (BioGRID) [PMID 33961781]; CCDC47 (BioGRID) [PMID 35271311]; CD320 (BioGRID) [PMID 33961781]; CLPP (BioGRID) [PMID 32628020]; CRELD1 (BioGRID) [PMID 33961781]; DPEP1 (IntAct/BioGRID) [PMID 28514442, 33961781]; FGFR3 (BioGRID) [PMID 33961781]; GNAI3 (BioGRID) [PMID 26186194]; GOLM1 (BioGRID) [PMID 33961781]; IMMP2L (IntAct/BioGRID) [PMID 31617661]; LPAR1 (BioGRID) [PMID 26186194]; LRP10 (BioGRID) [PMID 33961781]; NDFIP1 (BioGRID) [PMID 33961781]; PRKN (BioGRID) [PMID 35256949]; PTGFR (BioGRID) [PMID 26186194]; PTH1R (BioGRID) [PMID 26186194]; SCN3B (IntAct/BioGRID) [PMID 28514442, 33961781]; SLC22A9 (BioGRID) [PMID 33961781]; TAX1BP1 (BioGRID) [PMID 33961781]; TCTN3 (IntAct/BioGRID) [PMID 26638075]; TGOLN2 (BioGRID) [PMID 35696571]; TMEM171 (BioGRID) [PMID 26186194]; TP53 (BioGRID) [PMID 32807901].
ALG6 interacts with ZACN (BioGRID) [PMID 26186194].